ionotropic glutamate receptor complex (GO:0008328)
Mus musculus, miEAA, GO Annotations indirect mature

microRNAs (7):
mmu-let-7b-5p mmu-miR-136-5p mmu-miR-149-5p mmu-miR-425-5p mmu-miR-543-3p mmu-miR-758-3p mmu-miR-7b-5p
